Ectromelia virus ERPV ankyrin and nfkb inhibitor
Homo sapiens, Enrichr library Virus-Host PPI P-HIPSTer 2020

Set type: human proteins that interact, or are predicted to interact, with a virus or viral protein
Resource: http://phipster.org/

Genes (217):
A8MQB9, A8MYG8, ABTB2, ABTB3, ACAP2, ACAP3, ANK1, ANK2, ANK3, ANKAR, ANKDD1A, ANKDD1B, ANKEF1, ANKFY1, ANKHD1, ANKIB1, ANKK1, ANKLE1, ANKMY2, ANKRA2, ANKRD1, ANKRD10, ANKRD11, ANKRD16, ANKRD17,
ANKRD18B, ANKRD19P, ANKRD2, ANKRD20A1, ANKRD20A2P, ANKRD20A3P, ANKRD20A4P, ANKRD20A5P, ANKRD20A8P, ANKRD22, ANKRD23, ANKRD24, ANKRD26, ANKRD26P1, ANKRD27, ANKRD28, ANKRD29, ANKRD30B, ANKRD31, ANKRD33, ANKRD33B, ANKRD34B, ANKRD35, ANKRD36, ANKRD36B,
ANKRD36C, ANKRD37, ANKRD39, ANKRD42, ANKRD44, ANKRD46, ANKRD49, ANKRD50, ANKRD52, ANKRD53, ANKRD55, ANKRD6, ANKRD60, ANKRD61, ANKRD62, ANKRD63, ANKRD65, ANKRD66, ANKRD7, ANKS1A, ANKS1B, ANKS3, ANKS4B, ANKS6, ASAP1,
ASAP2, ASAP3, ASB1, ASB10, ASB12, ASB13, ASB14, ASB15, ASB16, ASB18, ASB2, ASB3, ASB4, ASB5, ASB6, ASB7, ASB8, ASB9, ASPG, ATM, BAG3, BCL3, BCOR, BRCA1, CAMTA1,
CASKIN1, CASKIN2, CASP3, CDK6, CDKN2A, CDKN2B, CDKN2C, CDKN2D, CLIP4, CLPB, CSNK2A1, CTTNBP2, DAPK1, DGKI, DGKZ, DZANK1, EGFR, EHMT1, EHMT2, ESPN, ESPNL, ESR1, FANK1, FEM1A, FEM1B,
FEM1C, GABPB1, GABPB2, GIT2, GLS, GPANK1, GRB2, GSK3B, HACE1, ILK, INVS, KANK1, KANK2, KANK3, KIDINS220, MIB1, MIB2, MYO16, NFKB1, NFKB2, NFKBIA, NFKBIB, NFKBID, NFKBIL1, NFKBIZ,
NOTCH1, NOTCH2, NOTCH3, NOTCH4, OSBPL1A, POTEA, POTEB, POTEB2, POTEC, POTED, POTEE, POTEF, POTEG, POTEH, POTEI, POTEJ, POTEM, PPP1CC, PPP1R12A, PPP1R12B, PPP1R13B, PPP1R16A, PPP1R16B, PRICKLE1, PSMD10,
RAI14, RFXANK, RIPK4, RNASEL, SHANK1, SHANK3, SNCAIP, SOWAHD, SRC, STAT1, STAT3, TANC1, TANC2, TEX14, TNKS, TNKS2, TNNI3K, TONSL, TP53, TRANK1, TRIM28, TRPA1, TRPC1, TRPC5, TRPV2,
TRPV5, TRPV6, TUBA1A, TUBA1C, TUBB, TUBB4B, UACA, UBC, USH1G, YWHAB, YWHAE, YWHAG, YWHAH, YWHAQ, YWHAZ, ZDHHC13, ZDHHC17
